Gene set: GOBP_TENDON_DEVELOPMENT
Species: Homo sapiens
Database: MSigDB 2026.2.Hs, GO biological process
Description: tendon development
Exact source: GO:0035989

Members (5):
- BMP4 (bone morphogenetic protein 4)
- COMP (cartilage oligomeric matrix protein)
- GDF7 (growth differentiation factor 7)
- NR5A2 (nuclear receptor subfamily 5 group A member 2)
- SCX (scleraxis bHLH transcription factor)
